Transcription factor: SOHLH2 (spermatogenesis and oogenesis specific basic helix-loop-helix 2)
Species: Homo sapiens
Database: ChEA3 tissue library, brain
Content: genes co-expressed with the factor in samples of this tissue

Co-expressed genes (300):
IFNWP4, RP11-93H12.3, AC016717.1, RP11-580P21.1, OR51I2, RP11-21I4.3, GLUD1P9, AC007253.1, AC010154.2, ANKK1, OCM2, CRIPTOP5, RP4-809F4.1, RP11-552E4.5, CCDC169-SOHLH2, CTC-295J13.3, RP11-317B17.3, RP11-1198D22.1, RP11-812E19.14, WARS1P1, RP4-673D20.6, RP5-1100E15.4, RP5-849L7.1, KPNA1, CTPS2,
PRTG, CNOT1, RP11-640M9.4, NMNAT1P5, TMEM41B, RP11-158C21.2, ZNF736P7Y, RPL7P35, NR6A1, AC011742.3, RP11-96C23.11, MRPS35P3, SHISA2, SSX13P, BATF2, FAM32BP, ZNF211, MS4A1, UQCRBP2, RP11-118D22.3, MSANTD2P1, TBL1XR1, CSNK1A1, RP11-748L13.2, SLIT2,
AC007325.1, PSEN1, ANKRD10, ZNF286A, CORO2A, RFPL3, RP11-1084J3.3, SLC17A4, TPRG1, ELMO2P1, RPL36AP45, PABPC1P5, RP11-214K3.5, TXNDC2, POM121L14P, EIF4EP2, MYBPC3, POLR2KP1, RO60, GLRA1, PSPHP1, LRRC19, OR6P1, RP11-848P1.7, GSTA10P,
YWHAZP8, RPL21P9, RP11-526K21.2, RPL7P11, GUSBP9, RP11-40C6.2, PIEZO1P2, SPAG11B, KIAA0586, RP11-120I21.3, FAM117B, RP11-395A23.1, ECEL1P2, AC139085.2, RP11-5P18.1, SKIDA1, RP11-1109M24.14, ACTN4P2, RUNX1, MRPS11P1, BCLAF3, ZNF644, CXADR, PACRG, NEMF,
EFNA5, CBR4, NRP2, TMEM209, CDK5, ATRX, DCUN1D4, AC002398.9, RIMKLBP2, CTC-830E23.1, RP11-22B10.3, UGT3A2, CHIA, BAG4, CTD-2012J19.2, ZNF239, ZMYND12, STX3, RPS15P9, RP11-350D17.3, TAS2R19, PGM5, CLEC18C, KLRC1, MTCO1P28,
AC007237.2, ATPSCKMT, OCLM, FAM234B, LSM12, FCF1P8, FAHD2A, EEF1B2P7, RP11-592P9.3, CTD-2562G15.2, BAZ2B, PAMR1, WARS1, RP1-321E8.5, MTCO3P8, HSPA8P7, PIWIL1, SOX4, EXTL2, PAFAH1B2, TSHB, TMPRSS12, VNN1, PDCD4, ZNF451,
GDAP2, GTF2H2C_2, TMC3, ALG9, MED15P1, GDPD1, PCMTD1, GOLGA2P5, SH3BGR, AL590762.7, FCF1P5, SNX18P26, SRSF6, BET1, CH17-128G5.1, ACSM2A, ACTG1P23, PHB1P6, GCSAML, RP11-90H3.1, GREB1L, RP11-124L9.1, MRPL42, RP1-290F12.3, TRIM59,
CCNG1, ADAM17, HRK, TOR1AIP2, SINHCAF, ANKRD30A, DAZL, SBNO1, RP3-449O17.1, HS3ST5, TAF9, LRRC37A7P, LRIG2, C9orf72, RBP1, TECRL, SPRR4, ZKSCAN8P1, HAVCR1, RPL31P53, NIPA2P1, LRRC40, TULP1, ZNF416, SCN11A,
OPN1SW, SLC35D2, USP9YP25, ME2P1, PDZRN4, ASAH2, ADAM20, OMD, ARID2, OR10G6, PTGR2, FIGN, WDR36, ARHGAP42, N4BP2, PPWD1, BNIP2, LARP4B, SPATA31E2P, SAR1A, SLC5A7, NUP58P1, AC064853.3, RP11-697H9.5, RP5-1115A15.2,
KRTAP6-3, TTC29, TMEM33, CT47A11, PIAS1, AC005307.3, BEST3, RP11-375N9.2, SNX5, IGDCC4, GPC3, TMSB4XP2, PANK1, RPL7AP57, WDR75, KB-1562D12.2, ZNF708, CTC-360J11.4, SLC36A4, STXBP4, ZBTB37, CCNC, LHCGR, EIF4E, OGN,
TATDN1P1, NR2C1, ZNF85, ENO1P2, DNTTIP2, AC011155.1, RPSAP6, CHP1, NYAP2, PBX1, MATR3, UBR2, TCF12, DCX, NLRX1, NCOA3, PEX13, BACH2, CLDN12, NUMB, OFD1P7Y, BNIP3P42, SLC39A11, ARIH1, RFX8,
MOB1A, AMN1, SNRPEP3, PIGU, RPL17P35, TMC1, CALM2, AGBL1, F12, TNRC18P1, BRCA2, RP11-484L7.2, CTB-85P21.1, ANXA9, MARCHF6, ZNF292, EIF3E, SALL4, SEMA4G, UBXN2B, PTBP2, CDC123, ISL1, RP11-217O12.1, DAAM1
